L-arabinose reductase (NADPH) activity
Sus scrofa, Gene Ontology annotations

Catalysis of the reaction: L-arabitol + NADP+ = L-arabinose + NADPH + H+.

Identifier: GO:0032867
Synonyms: L-arabinose:NADP reductase activity
Parent terms: is a aldose reductase (NADPH) activity
Aspect: molecular function
Evidence codes: IEA electronic annotation

Genes annotated directly (1):
- AKR1B1 (aldo-keto reductase family 1 member B): enables, IEA
